ether lipid biosynthetic process
Danio rerio, Gene Ontology annotations

The chemical reactions and pathways resulting in the formation of ether lipids, lipids that contain (normally) one lipid alcohol in ether linkage to one of the carbon atoms (normally C-1) of glycerol.

Identifier: GO:0008611
Synonyms: ether lipid anabolism; ether lipid biosynthesis; ether lipid formation; ether lipid synthesis
Parent terms: is a lipid biosynthetic process; is a ether lipid metabolic process; is a glycerol ether biosynthetic process
Aspect: biological process
Evidence codes: IBA biological aspect of ancestor

Genes annotated directly (2):
- gnpat (glyceronephosphate O-acyltransferase): involved in, IBA
- gnpat2 (glyceronephosphate O-acyltransferase 2): involved in, IBA
